Organism: Homo sapiens
Source: Enrichr library Jensen DISEASES
Set type: genes associated with a disease
Resource: http://diseases.jensenlab.org/

Genes (23):
ADPRS, ALB, CD4, CD40LG, CD79A, CIAO3, DPH3, DPT, EEF2, HBEGF, LYSMD1, PRPF18, SLC29A3, SLC4A1, TES, TOX, URM1, WDTC1, ZNF729, ZP1, ZP2, ZP3, ZP4

Gene list: Diphtheria
